# PMC1774275__F5

Organism: Homo sapiens
Source: Harmonizome dataset PFOCR Pathway Figure Associations 2024
Set type: pathway
Association: protein-pathway associations extracted from figures in published literature
Measurement: association by literature curation

Mitogenic signals are transduced by Ras which inhibits the retinoblastoma (Rb) protein allowing E2F and Myc to promote cell cycle progression (Pathway Figure Optical Character Recognition, )

Genes (7):
BAD, MDM2, BAX, FAS, BID, PTEN, MYC

Study: PMC1774275
Link: https://pfocr.wikipathways.org/figures/PMC1774275__F5.html
